DNA replication origin binding
Bos taurus, Gene Ontology annotations

Binding to a DNA replication origin, a unique DNA sequence of a replicon at which DNA replication is initiated and proceeds bidirectionally or unidirectionally.

Identifier: GO:0003688
Parent terms: is a sequence-specific double-stranded DNA binding
Aspect: molecular function
Evidence codes: IBA biological aspect of ancestor; IEA electronic annotation; ISS sequence or structural similarity

Genes annotated directly (6):
- ORC4 (origin recognition complex subunit 4): enables, ISS; IBA
- DHX9 (DExH-box helicase 9): enables, IEA; ISS
- GRWD1 (glutamate rich WD repeat containing 1): enables, ISS
- ORC2 (origin recognition complex subunit 2): enables, IBA; IEA
- MCM2 (minichromosome maintenance complex component 2): enables, IEA
- MCM5 (minichromosome maintenance complex component 5): enables, IEA

Genes annotated directly: enables, IBA (4):
- CDC45 (cell division cycle 45)
- CDC6 (cell division cycle 6)
- ORC1 (origin recognition complex subunit 1)
- ORC3 (origin recognition complex subunit 3)
